polypeptide
Homo sapiens, Harmonizome dataset GeneRIF Biological Term Annotations

Set type: biological term
Association: gene-biological term associations from literature-supported statements describing functions of genes
Measurement: association by literature curation

Genes (189):
NOTCH1, EDA, PGM2, EBI3, AIMP1, GIP, FCGR3B, STAT2, CANX, TFF2, EXOSC10, NPY, PTHLH, PLSCR1, RECQL5, CALR, CYP1A2, TNFSF13, CYP11A1, REV1, FTL, NFKB1, F10, PPP1CA, CYP3A5,
TGFA, AMPD2, CYP4V2, RPAP1, HMGN5, IAPP, ZNF284, BAX, KAT2A, FGG, TMPO, NPY4R, ETF1, KMT2A, EGF, NTS, XRCC4, ABCB11, CCN2, POMC, SLC46A1, SLC10A1, DDX5, ATP7B, MYH9,
PIK3CA, MTOR, AKT1, SLCO5A1, SLCO1B1, ACAT1, MUC5AC, HAMP, UGT1A1, SEC61A1, TCF7L2, ADAMTS13, GIPR, PRKDC, MYC, FGFR1, LGALS3, SNCA, NHEJ1, TOR1AIP1, IFNA2, GTF2H4, ELN, IL6, PPY,
IL27, SLCO1A2, DPP4, PEA15, YWHAB, F2, FAS, FN1, TYMS, TSHB, CYP3A4, FGB, NEFL, ABCB6, CYP17A1, ABO, BAD, SOD1, GABRA4, MTNR1B, IFNGR2, RHD, SREBF1, RAD18, PIK3R1,
ADCYAP1, EHMT1, GCG, STK11, CYP2R1, AIF1, ADAM33, MMP9, LPL, IGFBP1, CFB, MYD88, SLC25A11, GC, NLRP1, MBL2, SUMO1, APP, PDX1, CYP7A1, SEC24C, SRPK1, RBPJ, PCBD1, MFGE8,
GTF2F1, PDGFA, RHAG, PIK3CG, IL18, SEC23A, MTNR1A, MAML1, FAM20C, PRNP, KCNQ1, EGFR, HMGN2, DDX54, MED25, RHEBP1, BCL2, AAAS, PDLIM7, CYP19A1, PCCA, LCT, MORF4L2, GALNT3, NDC80,
PYY, TOR1A, FGF23, FOS, SNCB, PDGFRA, GHRL, TTR, CXCL8, GNAS, COL1A1, PAX6, STT3A, SLC35C1, RHBDF1, FGF1, TOP1, WFDC12, SELENOT, BAK1, VIP, FPR2, FXYD2, SUOX, YBX1,
LMNA, CA2, RHEB, CYP1A1, TERT, TGM2, STAR, GP1BA, RPS6KB1, HSPA4, SLCO1B3, CYP11B2, ITSN1, PRSS36
